Organism: Mus musculus
Source: miEAA, GO Annotations indirect mature

microRNAs (58):
- mmu-miR-1192
- mmu-miR-1195
- mmu-miR-1199-5p
- mmu-miR-138-5p
- mmu-miR-143-5p
- mmu-miR-15a-5p
- mmu-miR-17-5p
- mmu-miR-181a-5p
- mmu-miR-186-5p
- mmu-miR-1896
- mmu-miR-1930-5p
- mmu-miR-1950
- mmu-miR-19b-3p
- mmu-miR-205-5p
- mmu-miR-24-3p
- mmu-miR-26a-5p
- mmu-miR-290a-5p
- mmu-miR-292a-5p
- mmu-miR-298-5p
- mmu-miR-301b-3p
- mmu-miR-3059-5p
- mmu-miR-3067-5p
- mmu-miR-3082-5p
- mmu-miR-3089-5p
- mmu-miR-30e-5p
- mmu-miR-3106-5p
- mmu-miR-324-3p
- mmu-miR-328-3p
- mmu-miR-335-3p
- mmu-miR-335-5p
- mmu-miR-337-3p
- mmu-miR-338-3p
- mmu-miR-34b-5p
- mmu-miR-363-5p
- mmu-miR-370-3p
- mmu-miR-377-3p
- mmu-miR-425-5p
- mmu-miR-448-5p
- mmu-miR-451a
- mmu-miR-470-5p
- mmu-miR-494-3p
- mmu-miR-495-3p
- mmu-miR-5110
- mmu-miR-5119
- mmu-miR-5135
- mmu-miR-541-5p
- mmu-miR-544-5p
- mmu-miR-546
- mmu-miR-664-3p
- mmu-miR-677-5p
- mmu-miR-686
- mmu-miR-691
- mmu-miR-692
- mmu-miR-694
- mmu-miR-706
- mmu-miR-709
- mmu-miR-758-3p
- mmu-miR-9-5p

microRNA set: cell division (GO:0051301)
